# 8-oxo-7,8-dihydroguanine DNA N-glycosylase activity

Organism: Candidozyma auris
Source: Gene Ontology annotations
Aspect: molecular function
Evidence codes: IEA electronic annotation

Catalysis of the removal of 8-oxo-7,8-dihydroguanine bases by cleaving the N-C1' glycosidic bond between the oxidized purine and the deoxyribose sugar.

Genes annotated directly (1):
- B9J08_002890: enables, IEA

Identifier: GO:0034039
Synonyms: 8-oxoG DNA N-glycosylase activity
Parent terms: is a oxidized purine nucleobase lesion DNA N-glycosylase activity
